# Leishmaniasis pathway

Organism: Homo sapiens
Source: Rat Genome Database Pathway Ontology annotations
Evidence codes: IEA electronic annotation

Leishmania is a protozoan parasite and a number of its species can infect mammals, including humans. While cutaneous leishmaniasis is the most common form, others such as visceral or mucosal have also been reported. The infection results in alterations in a number of host signaling pathways.

Genes annotated directly: IEA from KEGG (72):
IL1B, JUN, FCGR3B, PTGS2, IL12A, MAPK13, MARCKSL1, MAPK12, ELK1, IRAK4, NCF2, MYD88, NFKBIB, TRAF6, TGFB2, MAPK14, RELA, TAB2, ITGAM, NOS2, IL10, HLA-DMA, HLA-DQA2, MAPK3, MAP3K7,
HLA-DQA1, MAPK11, FCGR3A, IFNGR2, IL12B, JAK1, TAB1, IL4, HLA-DQB1, IL1A, HLA-DRB3, IFNGR1, FCGR2C, HLA-DPB1, IRAK1, NCF4, NFKB1, NCF1, PRKCB, HLA-DRB4, HLA-DRA, NFKBIA, C3, ITGA4, HLA-DMB,
HLA-DOA, STAT1, FCGR1A, IFNG, TNF, ITGB2, CYBA, HLA-DOB, MAPK1, TLR2, PTPN6, JAK2, TGFB1, HLA-DRB1, HLA-DRB5, TGFB3, FCGR2A, TLR4, HLA-DPA1, CR1, ITGB1, FOS

Identifier: PW:0001047
Synonyms: Leishmania infection pathway
Parent terms: is a infectious disease pathway
